Phenotype: extended life span (part 2 of 2)
Species: Caenorhabditis elegans
Database: WormBase phenotype annotations
Description: The duration of viability in the adult phase of the life-cycle surpasses that of control animals.
Identifier: WBPhenotype:0000061
Parent terms: is a life span phenotype

Genes whose perturbation gives this phenotype, continued:
- mans-1: (RNAi) WBPaper00033017
- maoc-1: (RNAi) WBPaper00026715
- maph-1.1 (Microtubule-associated protein homolog maph-1.1): (RNAi) WBPaper00056338
- mars-1 (Methionine--tRNA ligase, cytoplasmic;tRNA-binding domain-containing protein): (RNAi) WBPaper00030830
- max-1 (PH domain-containing protein): (RNAi) WBPaper00026643
- max-2: (RNAi) WBPaper00031307
- mccc-2: (RNAi) WBPaper00045028
- mcm-2: (RNAi) WBPaper00029254
- mcm-7: (RNAi) WBPaper00041716
- mcu-1: (allele) WBPaper00065125
- mdh-2: (RNAi) WBPaper00040446
- mdl-1: (RNAi) WBPaper00061439; (RNAi) WBPaper00059477
- mecr-1: (RNAi) WBPaper00026643; (RNAi) WBPaper00035484
- mel-28: (RNAi) WBPaper00041716
- mel-32: (RNAi) WBPaper00056330
- memo-1: (allele) WBPaper00050656; (RNAi) WBPaper00050656
- mes-2: (RNAi) WBPaper00040568
- mes-4: (RNAi) WBPaper00033449
- met-2: (allele) WBPaper00064543
- metl-5 (rRNA N(6)-adenosine-methyltransferase metl-5): (allele) WBPaper00060820
- mfsd-8.3: (RNAi) WBPaper00030830
- mir-1832.1: (RNAi) WBPaper00041716
- mir-1833: (RNAi) WBPaper00030830
- mir-34 (ncRNA): (allele) WBPaper00040404
- mir-80: (allele) WBPaper00054795
- mir-83: (allele) WBPaper00058749
- miro-1: (allele) WBPaper00049422
- mlck-1: (RNAi) WBPaper00048923
- mlk-1: (RNAi) WBPaper00026643
- mom-2: (RNAi) WBPaper00043969
- mom-5: (RNAi) WBPaper00056606
- mrp-5 (Multidrug resistance-associated protein 5): (RNAi) WBPaper00005813
- mrpl-1: (RNAi) WBPaper00030830
- mrpl-12: (RNAi) WBPaper00030830
- mrpl-16: (RNAi) WBPaper00041716
- mrpl-44: (RNAi) WBPaper00045028
- mrpl-46: (RNAi) WBPaper00030830
- mrpl-47: (RNAi) WBPaper00026643
- mrpl-50: (RNAi) WBPaper00029254
- mrps-33: (RNAi) WBPaper00030830
- mrps-5: (RNAi) WBPaper00059531
- mrps-9: (RNAi) WBPaper00030830
- mtch-1: (RNAi) WBPaper00029254; (RNAi) WBPaper00041716
- mxl-1 (Max-like protein 1): (RNAi) WBPaper00059477
- mxl-3: (RNAi) WBPaper00059477
- nas-38: (RNAi) WBPaper00026643
- ndab-1: (RNAi) WBPaper00029254
- ndk-1: (RNAi) WBPaper00048923
- ndua-5: (RNAi) WBPaper00030830
- ndub-10: (RNAi) WBPaper00029254
- ndub-3: (RNAi) WBPaper00026643
- ndub-6: (RNAi) WBPaper00030830
- ndub-7: (RNAi) WBPaper00026643
- nduc-2: (RNAi) WBPaper00030830
- nduf-2.2: (RNAi) WBPaper00030830
- nduf-7: (allele) WBPaper00046863
- nduf-9: (RNAi) WBPaper00030830
- ndus-8: (allele) WBPaper00056617; (RNAi) WBPaper00026643; (RNAi) WBPaper00030830
- nhr-110: (allele) WBPaper00059839
- nhr-125: (RNAi) WBPaper00044281
- nhr-14: (RNAi) WBPaper00026643
- nhr-154 (Nuclear hormone receptor family member nhr-154): (RNAi) WBPaper00026643
- nhr-170: (RNAi) WBPaper00046170
- nhr-214: (RNAi) WBPaper00044281
- nhr-23: (RNAi) WBPaper00041716
- nhr-231: (RNAi) WBPaper00046170
- nhr-25: (RNAi) WBPaper00041716
- nhr-27: (RNAi) WBPaper00044281
- nhr-49: (RNAi) WBPaper00058996
- nhr-71: (RNAi) WBPaper00041716
- nhx-2: (RNAi) WBPaper00034757; (RNAi) WBPaper00056338
- nobh-1: (RNAi) WBPaper00029254
- nog-1: (RNAi) WBPaper00044873
- npa-1: (RNAi) WBPaper00029254
- npp-10: (RNAi) WBPaper00041716
- npr-39: (allele) WBPaper00041267
- nrfl-1: (RNAi) WBPaper00026643
- nrx-1 (Neurexin-3-beta): (RNAi) WBPaper00044456
- nsun-1: (RNAi) WBPaper00029254; (RNAi) WBPaper00060738
- nsun-5: (allele) WBPaper00046466
- ntfc-1: (RNAi) WBPaper00061889
- nuo-1: (RNAi) WBPaper00029254; (RNAi) WBPaper00057247
- nuo-2: (RNAi) WBPaper00026715; (RNAi) WBPaper00041842; (RNAi) WBPaper00049830
- nuo-3 (NADH dehydrogenase): (RNAi) WBPaper00026715; (RNAi) WBPaper00030830
- nuo-4: (RNAi) WBPaper00026715; (RNAi) WBPaper00026643; (RNAi) WBPaper00030830
- nuo-5: (RNAi) WBPaper00026715; (RNAi) WBPaper00057247
- nuo-6: (allele) WBPaper00042217
- ocr-2 (Ion transport domain-containing protein): (allele) WBPaper00045595
- oga-1: (allele) WBPaper00036090
- ogdh-1: (RNAi) WBPaper00030830
- orc-2: (RNAi) WBPaper00041716
- osm-3: (allele) WBPaper00045085; (RNAi) WBPaper00006325
- osm-5: (allele) WBPaper00038169
- osm-9: (allele) WBPaper00045595
- otub-2: (RNAi) WBPaper00048923
- pab-1: (RNAi) WBPaper00029008; (RNAi) WBPaper00040446
- pak-1: (allele) WBPaper00042159
- par-1: (RNAi) WBPaper00041716
- par-5: (RNAi) WBPaper00027682; (RNAi) WBPaper00028791
- pat-4: (RNAi) WBPaper00026715; (RNAi) WBPaper00029254; (RNAi) WBPaper00030830; 2 more
- pat-6: (RNAi) WBPaper00026715
- pbo-1: (RNAi) WBPaper00056338
- pdcd-2: (RNAi) WBPaper00041716
- pdhk-2: (RNAi) WBPaper00037741
- pdk-1: (allele) WBPaper00003568
- pfn-2: (RNAi) WBPaper00026643
- pghm-1: (RNAi) WBPaper00026643
- pgl-1 (Guanyl-specific ribonuclease pgl-1): (RNAi) WBPaper00033449
- pgl-2: (RNAi) WBPaper00033449
- pgl-3: (RNAi) WBPaper00033449
- pha-4: (RNAi) WBPaper00032932; (RNAi) WBPaper00053058
- phb-1: (RNAi) WBPaper00035277; (RNAi) WBPaper00045812
- phb-2: (RNAi) WBPaper00042576; (RNAi) WBPaper00035277; (RNAi) WBPaper00045812
- phm-2: (allele) WBPaper00038523
- pho-1: (allele) WBPaper00059839; (RNAi) WBPaper00061889
- pigb-1 (Mannosyltransferase): (RNAi) WBPaper00029254; (RNAi) WBPaper00036765
- plk-3: (RNAi) WBPaper00048923
- pod-1: (RNAi) WBPaper00030830
- pold-1: (RNAi) WBPaper00041716
- pos-1: (RNAi) WBPaper00029254; (RNAi) WBPaper00053237
- pptr-1 (Serine/threonine-protein phosphatase 2A regulatory subunit pptr-1): (RNAi) WBPaper00032946
- prel-3: (RNAi) WBPaper00045028
- prp-38: (RNAi) WBPaper00029254
- prp-40: (RNAi) WBPaper00041716
- prx-11: (RNAi) WBPaper00040988
- prx-13: (RNAi) WBPaper00040988
- prx-5: (RNAi) WBPaper00029254; (RNAi) WBPaper00040988
- ptp-3: (RNAi) WBPaper00041716
- ptr-24: (RNAi) WBPaper00041716
- ptr-4: (RNAi) WBPaper00041716
- pup-2: (RNAi) WBPaper00026643
- pxmp-4: (RNAi) WBPaper00040988
- pyc-1: (RNAi) WBPaper00040446
- qars-1: (RNAi) WBPaper00030830
- R02D1.2: (RNAi) WBPaper00044281
- R08E3.3: (RNAi) WBPaper00026643
- R10H10.7: (RNAi) WBPaper00030830
- R11D1.13: (RNAi) WBPaper00041716
- R151.11: (RNAi) WBPaper00029008; (RNAi) WBPaper00041716
- R151.12: (RNAi) WBPaper00029008; (RNAi) WBPaper00041716
- R151.13: (RNAi) WBPaper00029008; (RNAi) WBPaper00041716
- rab-10: (RNAi) WBPaper00026715; (RNAi) WBPaper00036246
- rack-1: (RNAi) WBPaper00040446
- rad-8: (allele) WB:WBVar00089079
- raga-1: (allele) WBPaper00036348
- ral-1: (RNAi) WBPaper00030830
- rars-1: (allele) WBPaper00032521; (RNAi) WBPaper00040446; (RNAi) WBPaper00041716
- rbbp-5 (Retinoblastoma-binding protein homolog 5): (RNAi) WBPaper00026643
- rbr-2: (RNAi) WBPaper00005813; (RNAi) WBPaper00040568
- rfc-1: (RNAi) WBPaper00041716
- rgs-2: (RNAi) WBPaper00054178
- rha-2: (RNAi) WBPaper00026715
- rict-1: (allele) WBPaper00045812; (RNAi) WBPaper00032936
- ril-1: (RNAi) WBPaper00026715
- ril-2 (RNAi-Induced Longevity): (RNAi) WBPaper00026715
- rle-1 (Regulation of longevity by E3 ubiquitin-protein ligase): (allele) WBPaper00029081
- rml-1: (RNAi) WBPaper00026643
- rnf-5: (RNAi) WBPaper00026643
- rnr-2: (RNAi) WBPaper00041716
- rpa-1: (RNAi) WBPaper00041716
- rpb-8: (RNAi) WBPaper00041716
- rpc-2 (DNA-directed RNA polymerase subunit beta): (RNAi) WBPaper00041716
- rpl-10a: (RNAi) WBPaper00040446
- rpl-10L: (RNAi) WBPaper00040446
- rpl-17: (RNAi) WBPaper00040446
- rpl-19: (RNAi) WBPaper00029008
- rpl-23: (RNAi) WBPaper00040446
- rpl-28: (RNAi) WBPaper00041716
- rpl-3: (RNAi) WBPaper00040446
- rpl-30: (RNAi) WBPaper00029008
- rpl-31: (RNAi) WBPaper00040446
- rpl-4: (RNAi) WBPaper00029008
- rpl-6: (RNAi) WBPaper00029008; (RNAi) WBPaper00041716
- rpl-7: (RNAi) WBPaper00040446
- rpl-7A: (RNAi) WBPaper00040446
- rpl-9: (RNAi) WBPaper00029008
- rplp-0: (RNAi) WBPaper00040446
- rpn-10: (allele) WBPaper00049177
- rpn-12: (allele) WBPaper00059515
- rps-10: (RNAi) WBPaper00029008
- rps-11: (RNAi) WBPaper00029254; (RNAi) WBPaper00029008; (RNAi) WBPaper00040446; 1 more
- rps-12: (RNAi) WBPaper00041716
- rps-14: (RNAi) WBPaper00040446; (RNAi) WBPaper00041716
- rps-15: (RNAi) WBPaper00029008; (RNAi) WBPaper00040446
- rps-15A: (RNAi) WBPaper00029008
- rps-16: (RNAi) WBPaper00040446
- rps-20: (RNAi) WBPaper00040446
- rps-21: (RNAi) WBPaper00041716
- rps-23: (RNAi) WBPaper00030830; (RNAi) WBPaper00040446
- rps-26: (RNAi) WBPaper00029008
- rps-27: (RNAi) WBPaper00033003
- rps-29: (RNAi) WBPaper00041716
- rps-3: (RNAi) WBPaper00029254
- rps-5: (RNAi) WBPaper00030830; (RNAi) WBPaper00040446
- rps-6 (Small ribosomal subunit protein eS6): (RNAi) WBPaper00029008
- rps-8: (RNAi) WBPaper00029254
- rps-9: (RNAi) WBPaper00041716
- rpsa-1: (RNAi) WBPaper00040446; (RNAi) WBPaper00041716
- rrp-8: (RNAi) WBPaper00026643; (RNAi) WBPaper00029254
- rsks-1: (allele) WBPaper00029007; (allele) WBPaper00029008; (allele) WBPaper00060521; 3 more
- rsp-8: (RNAi) WBPaper00041716
- rsr-1: (RNAi) WBPaper00041716
- rsr-2: (RNAi) WBPaper00026715
- sad-1: (allele) WBPaper00041842
- sam-4: (RNAi) WBPaper00026715; (RNAi) WBPaper00040689
- sams-1: (RNAi) WBPaper00026715; (RNAi) WBPaper00036246
- sart-3: (RNAi) WBPaper00033003
- sas-5: (RNAi) WBPaper00029254
- sca-1: (RNAi) WBPaper00040446
- scl-2: (allele) WBPaper00059839
- scl-5: (RNAi) WBPaper00046170
- scl-8: (RNAi) WBPaper00030830
- scrm-8: (RNAi) WBPaper00026643
- sel-5: (RNAi) WBPaper00029254
- sem-5: (RNAi) WBPaper00029254
- ser-3: (allele) WBPaper00031241
- ser-4: (allele) WBPaper00031241
- set-15: (RNAi) WBPaper00026643; (RNAi) WBPaper00040327
- set-18: (allele) WBPaper00053790
- set-19: (allele) WBPaper00064543
- set-2: (allele) WBPaper00036383; (RNAi) WBPaper00040568
- set-20: (allele) WBPaper00064543
- set-21: (allele) WBPaper00064543; (RNAi) WBPaper00040446
- set-26 (Histone-lysine N-methyltransferase set-26): (RNAi) WBPaper00026643; (RNAi) WBPaper00040327; (RNAi) WBPaper00040568
- set-32: (allele) WBPaper00064543
- set-33: (allele) WBPaper00064543
- set-6: (allele) WBPaper00064543
- set-9 (Histone-lysine N-methyltransferase set-9): (RNAi) WBPaper00026643; (RNAi) WBPaper00040327; (RNAi) WBPaper00040568
- sftd-3 (Vesicle transport protein): (RNAi) WBPaper00026643
- sgk-1: (allele) WBPaper00045812; (RNAi) WBPaper00031617
- shk-1: (allele) WBPaper00041267
- sid-2: (RNAi) WBPaper00026643
- sinh-1: (RNAi) WBPaper00026715
- sir-2.1 (NAD-dependent protein deacetylase sir-2.1): (RNAi) WBPaper00040229
- skn-1: (allele) WBPaper00046904; (RNAi) WBPaper00036653
- skpo-3: (RNAi) WBPaper00040988
- slc-25A42: (RNAi) WBPaper00041716
- slc-36.1 (Amino acid transporter transmembrane domain-containing protein): (RNAi) WBPaper00030830
- slcf-1 (MFS domain-containing protein): (RNAi) WBPaper00037741
- slo-1: (allele) WBPaper00056003; (RNAi) WBPaper00056003
- snr-5: (RNAi) WBPaper00041716
- snrp-3 (U1 small nuclear ribonucleoprotein C): (RNAi) WBPaper00030830
- snu-13: (RNAi) WBPaper00064632
- sod-2: (allele) WBPaper00032884
- sod-3: (RNAi) WBPaper00005896
- sos-1: (RNAi) WBPaper00041716
- spe-26 (Spermatocyte protein spe-26): (allele) WBPaper00001643; (RNAi) WBPaper00030830
- spe-5: (RNAi) WBPaper00029254
- spg-7: (RNAi) WBPaper00029254; (RNAi) WBPaper00045829; (RNAi) WBPaper00057247
- spn-4: (RNAi) WBPaper00041716
- spr-5: (allele) WBPaper00049012
- spt-4 (Transcription elongation factor SPT4): (RNAi) WBPaper00026643
- sptl-1: (RNAi) WBPaper00046057
- spv-1: (RNAi) WBPaper00041716
- srlf-4: (RNAi) WBPaper00026643
- srrt-1: (RNAi) WBPaper00033003
- sru-16: (RNAi) WBPaper00026643
- sru-17: (RNAi) WBPaper00026643
- srw-100: (RNAi) WBPaper00026643
- srw-20: (RNAi) WBPaper00026643
- srw-99: (RNAi) WBPaper00026643
- str-2: (RNAi) WBPaper00006325
- symk-1: (RNAi) WBPaper00029254
- T02H6.11 (Cytochrome b-c1 complex subunit 7): (RNAi) WBPaper00040961
- T05A1.5: (RNAi) WBPaper00030830
- T05F1.8: (RNAi) WBPaper00026643
- T05G5.17: (RNAi) WBPaper00026643
- T06G6.4: (RNAi) WBPaper00026643
- T20B12.3: (RNAi) WBPaper00041716
- T20B12.7: (RNAi) WBPaper00041716
- T23D8.3: (RNAi) WBPaper00041716
- T24F1.10: (allele) WBPaper00036348
- T25B9.1: (RNAi) WBPaper00048923; (RNAi) WBPaper00053863
- T28A8.6: (RNAi) WBPaper00030830
- T28D6.10: (RNAi) WBPaper00030830
- T28D6.4: (RNAi) WBPaper00030830
- tag-322 (uncharacterized protein): (RNAi) WBPaper00033003
- tald-1: (RNAi) WBPaper00045028
- tatn-1: (allele) WBPaper00044656
- tax-2: (allele) WBPaper00060588
- tax-4: (allele) WBPaper00045085
- tax-6: (RNAi) WBPaper00045595
- tba-4: (RNAi) WBPaper00048923
- tba-5: (RNAi) WBPaper00041716
- tba-6: (RNAi) WBPaper00048923
- tba-7: (RNAi) WBPaper00030830
- tbb-2: (RNAi) WBPaper00040446
- tbc-1: (allele) WBPaper00031865
- tbce-1: (RNAi) WBPaper00026643
- tbh-1: (allele) WBPaper00031241
- tbp-1: (RNAi) WBPaper00041716
- tceb-3: (RNAi) WBPaper00031307
- tdc-1: (allele) WBPaper00057246
- tdo-2: (allele) WBPaper00050548
- tdp-1: (allele) WBPaper00041295
- teg-4: (allele) WBPaper00031241
- tes-1: (RNAi) WBPaper00030830
- tkt-1: (RNAi) WBPaper00030830
- tpa-1: (RNAi) WBPaper00029254
- tph-1: (allele) WBPaper00031241
- tpk-1: (allele) WBPaper00036073
- trd-1: (RNAi) WBPaper00041716
- try-1: (RNAi) WBPaper00048923
- tsg-101 (Tumor susceptibility gene 101 protein): (RNAi) WBPaper00041716
- tsp-7: (RNAi) WBPaper00056606
- tsr-2: (RNAi) WBPaper00030830
- ttm-5: (RNAi) WBPaper00046057
- ttr-1: (RNAi) WBPaper00026715
- ttr-5: (RNAi) WBPaper00030830
- tufm-1: (RNAi) WBPaper00030830
- uaf-1 (Splicing factor U2AF 65 kDa subunit): (allele) WBPaper00046110
- ubh-4: (RNAi) WBPaper00026643
- ucr-1: (RNAi) WBPaper00030830; (RNAi) WBPaper00040446
- ula-1 (NEDD8-activating enzyme E1 regulatory subunit): (RNAi) WBPaper00041716
- ulp-4: (allele) WBPaper00045692
- unc-104: (RNAi) WBPaper00058720
- unc-13: (allele) WBPaper00058720
- unc-17: (allele) WBPaper00041267; (RNAi) WBPaper00058720
- unc-52: (RNAi) WBPaper00029254
- unc-62 (Homeobox protein unc-62): (RNAi) WBPaper00029254; (RNAi) WBPaper00039832; (RNAi) WBPaper00042175
- unc-83: (RNAi) WBPaper00026643
- utp-11: (RNAi) WBPaper00041716
- utx-1: (allele) WBPaper00040076; (RNAi) WBPaper00040327; (RNAi) WBPaper00040568
- vab-1: (allele) WBPaper00035407
- vang-1: (allele) WBPaper00040810
- vha-6: (RNAi) WBPaper00029254
- vhl-1: (RNAi) WBPaper00033115; (RNAi) WBPaper00042236; (RNAi) WBPaper00035255
- vhp-1: (RNAi) WBPaper00041045
- vit-1: (RNAi) WBPaper00059995
- vit-3: (RNAi) WBPaper00041315
- vit-4: (RNAi) WBPaper00041315
- vit-5: (RNAi) WBPaper00041315
- vtip-1: (RNAi) WBPaper00041716
- W01C8.8: (allele) WBPaper00064543
- W02F12.2: (RNAi) WBPaper00046057
- W03G1.5 (PB1 domain-containing protein): (RNAi) WBPaper00030830
- W05F2.8: (RNAi) WBPaper00040560
- W07E6.5: (RNAi) WBPaper00029254; (RNAi) WBPaper00060738
- W09D10.4: (RNAi) WBPaper00061072
- wah-1: (RNAi) WBPaper00045028
- wdr-23: (allele) WBPaper00046904; (RNAi) WBPaper00029254; (RNAi) WBPaper00032980
- wdr-5.1: (allele) WBPaper00036383; (RNAi) WBPaper00040327
- wts-1: (RNAi) WBPaper00029254
- xdh-1: (RNAi) WBPaper00026643
- xpf-1: (RNAi) WBPaper00041716
- xpo-1: (RNAi) WBPaper00054485
- xrn-1: (RNAi) WBPaper00041716
- Y22D7AL.10: (RNAi) WBPaper00045028
- Y24D9A.10: (RNAi) WBPaper00040446
- Y24D9A.9: (RNAi) WBPaper00040446
- Y39A3CL.4: (RNAi) WBPaper00030830
- Y39F10C.1: (RNAi) WBPaper00026643
- Y39F10C.3: (RNAi) WBPaper00026643
- Y43F8B.12: (RNAi) WBPaper00026643
- Y45F10D.7: (RNAi) WBPaper00030830
- Y46E12A.3: (RNAi) WBPaper00030830
- Y47G6A.15 (DUF148 domain-containing protein): (RNAi) WBPaper00045829
- Y47G6A.36: (RNAi) WBPaper00045829
- Y53F4B.23: (RNAi) WBPaper00026643
- Y53G8AL.3: (RNAi) WBPaper00030830
- Y53G8AR.8: (RNAi) WBPaper00030830
- Y54G9A.7: (RNAi) WBPaper00045028
- Y55H10A.2: (RNAi) WBPaper00030830
- Y57G11C.1147: (RNAi) WBPaper00026715; (RNAi) WBPaper00030830
- Y69A2AR.19: (RNAi) WBPaper00030830
- Y71G12B.31: (RNAi) WBPaper00048923
- Y71H2AL.2: (RNAi) WBPaper00056338
- Y71H2AM.1: (RNAi) WBPaper00030830
- Y71H2AM.20: (RNAi) WBPaper00030830
- Y71H2AR.2: (RNAi) WBPaper00026643
- Y73B3A.1: (RNAi) WBPaper00040327
- Y75B8A.13: (RNAi) WBPaper00026643
- Y75B8A.33: (RNAi) WBPaper00026643
- Y82E9BR.14: (RNAi) WBPaper00030830
- Y82E9BR.22: (RNAi) WBPaper00030830
- Y92H12BL.1: (RNAi) WBPaper00026643; (RNAi) WBPaper00029254
- yap-1: (allele) WBPaper00041976
- yars-2: (RNAi) WBPaper00030830
- ykt-6: (RNAi) WBPaper00041716
- ZC132.11: (RNAi) WBPaper00029254
- ZK1127.5: (RNAi) WBPaper00029254
- ZK1251.14: (allele) WBPaper00031230
- ZK1290.18 (ncRNA): (allele) WBPaper00031241
- ZK686.2 (Putative ATP-dependent RNA helicase ZK686.2): (RNAi) WBPaper00029254
- zyg-11: (RNAi) WBPaper00041716
